paraspeckles
Homo sapiens, Harmonizome dataset COMPARTMENTS Text-mining Protein Localization Evidence Scores

Discrete subnuclear bodies in the interchromatin nucleoplasmic space, often located adjacent to nuclear specks. 10-20 paraspeckles are typically found in human cell nuclei. (Gene Ontology, GO_0042382)

Set type: cellular component
Association: protein-cellular component associations from automated text-mining of biomedical literature
Measurement: association by text-mining

Genes (36):
PSPC1, NONO, ASB5, DUSP11, ADARB2, CPSF6, NUDT21, TUG1, MBNL3, SFPQ, ANXA10, PSMD13, MUSTN1, HNRNPK, MBNL2, FUS, RBM5, TRA2B, RBM14, BCL11A, HNRNPM, SRSF3, NR4A3, RBM10, MBNL1,
ADAR, SRSF2, CSRP3, KHDRBS1, F10, TARDBP, FBXO32, BCL6, TLR3, RARA, ADA
